Organism: Dictyostelium discoideum
Source: Gene Ontology annotations
Aspect: cellular component
Evidence codes: ISS sequence or structural similarity

Genes annotated directly (1):
- dnajc19: located in, ISS

GO term: matrix side of mitochondrial inner membrane
The leaflet of a mitochondrial inner membrane that faces the matrix, including any protein embedded in, attached to, or peripherally associated with it.
Identifier: GO:0099617
Parent terms: is a lumenal side of membrane; part of mitochondrial inner membrane
